Transcription factor: MSX1 (msh homeobox 1)
Species: Homo sapiens
Database: DoRothEA, low-confidence levels D and E
Confidence scale: A (highest, curated) to E (lowest, predicted from motifs or co-expression)

Confidence E, negative mode of regulation (702):
A4GALT, ABCA7, ABCC11, ABL2, ABTB3, ACKR1, ACKR3, ACSF3, ACSL1, ACVRL1, ADA, ADAMTS1, ADAMTS9, ADD1, ADGRL4, ADH1B, ADRA1D, ADRA2C, AEBP1, AFG2B, AGAP4, AGPAT4, AKAP9, AKT2, ALDH1A2,
ALDH1B1, ALLC, AMBRA1, ANAPC4, ANGPTL2, ANGPTL5, ANKLE2, ANKRD28, AOAH, APBA2, APIP, APOL6, APP, AQP9, ARC, ARFGEF3, ARHGAP18, ARHGAP23, ARHGAP24, ARHGAP31, ARHGEF15, ARHGEF18, ARID4B, ARL16, ARL4A,
ARMCX1, ASB8, ATP6V0A1, ATP6V0A4, ATP9B, B9D2, BCAR1, BCAS3, BCAT1, BCL3, BET1, BIN1, BLOC1S5, BLTP1, BRINP2, C11orf58, C11orf96, C17orf78, C18orf32, C1orf122, C1orf216, C1QL1, C1QTNF1, C2CD4B, C6orf62,
CA14, CACNA1G, CALCOCO1, CALHM2, CALM1, CAMK2N1, CAPS2, CASKIN2, CATIP, CAVIN1, CCDC85B, CCN5, CCT8, CD248, CD93, CDC42EP1, CDC42EP2, CDH5, CDHR1, CDK8, CDR2L, CDSN, CEMIP2, CEMP1, CEP350,
CEP76, CFAP65, CFD, CGA, CHD1, CHRD, CHRNB1, CHSY1, CLASP1, CLDN2, CLDN5, CLK3, CLLU1, CLSTN3, CMA1, CMTM3, CNGA3, CNGB3, CNRIP1, CNTNAP1, CNTNAP5, COL10A1, COL28A1, COL4A1, COL6A1,
COL6A2, COLQ, COPA, COQ10B, CORO2B, COX7A1, CPEB4, CREB5, CREBRF, CREM, CRIP2, CRISPLD1, CRISPLD2, CRYL1, CSF1, CSN1S1, CSNK1G1, CTXN1, CXCL1, CYB5B, CYB5R3, CYGB, CYP3A43, CYRIA, CYSTM1,
DAND5, DBN1, DCAF11, DCP1A, DDAH2, DELE1, DENND2A, DEXI, DHRS7C, DHX35, DICER1, DIPK2B, DIRAS3, DKK1, DKK2, DLC1, DMD, DNAH6, DNAJA1, DNTTIP2, DOC2B, DPP4, DPP6, DPP8, DPT,
DPYSL2, DRAM1, DSG1, DTD1, DTHD1, DYRK3, EBF2, EBP, ECSCR, EGFL7, EIF4G3, ELANE, ELFN1, ELK3, ELMO1, ELP1, EMCN, EMILIN2, EML6, EMP1, EMP3, ENAM, ENPEP, EOMES, EPB41L4B,
ESAM, ESRRB, ETFA, FAIM2, FAM110D, FAM167B, FAM174C, FAM186A, FAM43B, FAS, FAT4, FBLN1, FBLN2, FBXL7, FBXO25, FCAMR, FES, FGF18, FGFR1, FHOD3, FKBP10, FLT4, FMOD, FNDC4, FOSL1,
FOXF1, FOXP2, FRMD4A, FRMPD3, FSTL3, FXYD5, FYN, FZD2, G0S2, GAB1, GABRA4, GABRG1, GAS1, GAS7, GATA6, GCDH, GDI2, GFPT2, GIP, GJA4, GJD4, GLIPR2, GLIS2, GLIS3, GNA12,
GNAI2, GNG8, GNGT1, GOLGA8O, GOLGA8R, GOLM1, GOLT1B, GPBP1, GPR143, GPR4, GPX4, GRAMD1C, GRAP2, GRK5, GRK6, GSK3B, GSN, GSTK1, GUF1, GYPC, H2AC8, H2BC5, H3C13, H3C8, HAS2,
HDHD2, HEG1, HEPACAM, HERC4, HEYL, HFE, HIC1, HIPK3, HIVEP3, HLA-DQA2, HLX, HMGA1, HMGN1, HMMR, HMX3, HOXD4, HSPA1B, HSPA9, HSPB1, HSPB6, HSPBAP1, HTRA3, HTRA4, ICAM1, ICAM2,
ID3, IER5L, IFI6, IFITM1, IFITM2, IFITM3, IFNA16, IFT172, IGF1, IGFBP4, IGFBP6, IGFBP7, IL17D, IL3RA, ILF3, INHBA, INSC, IRX2, IRX2-DT, ISCA1, ITGB3, JDP2, KANK3, KATNAL2, KCNA1,
KCNE4, KCNJ13, KDM4C, KIF17, KIF5B, KIF6, KIF7, KL, KLF14, KLF2, KRT23, KRT25, KRT80, L3MBTL4, LAPTM4A, LARP1, LARP6, LCA5L, LDAH, LGALS1, LIMK2, LINC02914, LMBRD2, LMNA, LMO2,
LONRF1, LRCH4, LRRC2, LRRC23, LRRC32, LRRC4B, LRRN4CL, LTBP1, MAGEB1, MAGEE1, MAGEF1, MALT1, MAP1S, MAP3K8, MAPK7, MAPK8, MARCKS, MCM9, MDGA1, MED8, MEDAG, MEIS3, MEOX1, METRNL, METTL17,
MFAP2, MFAP3L, MFAP5, MGRN1, MIGA2, MLLT3, MLLT6, MMP19, MMP2, MMRN2, MPPED2, MPZL1, MRPL51, MRRF, MS4A6E, MSH6, MSL1, MT1A, MYBPC1, MYCBP2, MYH3, MYH9, MYSM1, NAGPA, NANOGNB,
NAV1, NBL1, NCAPD2, NCAPG2, NENF, NES, NEU1, NFATC4, NFKB2, NFXL1, NGF, NKAIN4, NKAPD1, NMB, NMRK1, NOS3, NOTCH1, NOVA1, NOVA2, NPDC1, NPM2, NPR1, NRG1, NRL, NRN1,
NRP1, NUCB2, NUDT7, NXN, NXT1, NXT2, OAF, OLFML2B, OR10H3, OR10H4, OR13A1, OR13C3, OR13C4, OR2H1, OR2J2, OR2J3, OR2L2, OR2L3, OR2L5, OR2L8, OR52A5, OR52W1, OR9Q2, OSCP1, OSR2,
OTOR, OVCH2, PALM, PANK1, PARP2, PARVB, PATJ, PCDH15, PCGF2, PDE4A, PDE4C, PDE4D, PDGFA, PDLIM4, PDZD2, PEA15, PEPD, PFDN4, PHLDA2, PIAS4, PICALM, PIK3C2A, PIK3C3, PIK3R3, PIP5K1B,
PIP5K1C, PITPNM2, PIWIL2, PLAA, PLAAT3, PLAC9, PLAUR, PLEKHO2, PLPP3, PMEPA1, PMP22, PNMA1, PNPO, PNRC1, PPP1R18, PRAC1, PRAC2, PRAF2, PRDM10, PRG4, PRKG1, PRMT2IP, PROCR, PRP4K, PRPF8,
PRPS1L1, PRR29, PRRX2, PRSS3, PSMB1, PSME3, PSORS1C2, PTGIR, PTH2, PTPN13, PXDC1, PXDN, RAB3GAP1, RAB3IL1, RAMP3, RANBP9, RARA, RASIP1, RECQL, REG1B, RELA, RERG, REX1BD, RFTN1, RHOJ,
RICTOR, RIMS1, RIPOR1, RMDN2, RNF112, RNF122, RNF133, RNF150, RPS27A, RPS6KB1, RSAD2, RTBDN, RTL8C, RYR1, S100A6, S1PR1, S1PR2, SAMHD1, SCARA5, SCIMP, SCN1B, SCN4B, SCN8A, SDCBP, SEC14L1,
SEC31A, SELENOO, SEMA6B, SERPINH1, SERPINI2, SGMS2, SH2B3, SH2D3C, SHC2, SHCBP1, SIPA1, SIRPA, SIX2, SKI, SLC17A1, SLC17A2, SLC18A1, SLC24A5, SLC25A19, SLC35D1, SLC35F4, SLC38A1, SLC5A12, SLC7A7, SLC7A8,
SLFN11, SLFN12L, SLN, SMAD6, SMTNL2, SNAI1, SND1, SOSTDC1, SOX17, SOX18, SOX3, SOX7, SPHK1, SPTLC2, SRI, SSBP4, SSTR2, SSX3, SSX4B, STAMBP, STAT1, STAT2, STIL, STIM2, STK35,
STON2, STS, STX11, SUCLG2, SYDE1, SYNE1, SYT14, SZT2, TAL1, TAMALIN, TBC1D10A, TBC1D14, TBC1D20, TBC1D4, TCF15, TCP1, TEAD2, TECTA, TESK2, TGM3, THY1, TIE1, TIMP1, TIPE3, TLE3,
TLNRD1, TLR4, TM4SF1, TMEM132A, TMEM161A, TMEM256, TMEM69, TMEM88, TMEM91, TMPRSS15, TMSB10, TMSB4X, TNFAIP1, TNFAIP6, TNFRSF4, TNIP2, TNNC1, TNRC6C, TOX2, TP53BP1, TPD52, TPST1, TRAF3IP2, TRDMT1, TRIM31,
TRIM47, TRIP10, TSGA13, TTC3, TUBGCP4, TWIST2, UAP1, UBR3, UGT2B15, UGT2B17, UHMK1, UMOD, UPF1, USP1, USP9Y, UTY, VASN, VCAN, VCX3A, VCX3B, VEGFC, VGLL4, VIM, VMA22, VPS13A,
VPS39, VPS54, VPS8, VTI1A, VWA3A, VWC2, WDR25, WDR35, WNT11, YIF1B, YWHAQ, ZBTB47, ZHX2, ZIC5, ZMYND11, ZNF280D, ZNF337, ZNF382, ZNF423, ZNF467, ZNF493, ZNF517, ZNF556, ZNF644, ZNF655,
ZNF713, ZNF718

Confidence E, positive mode of regulation (3):
- DLK1 (delta like non-canonical Notch ligand 1)
- HEY1 (hes related family bHLH transcription factor with YRPW motif 1)
- NOTCH3 (notch receptor 3)
